Neurotransmitter-gated ion-channel
Homo sapiens, Harmonizome dataset InterPro Predicted Protein Domain Annotations

Link: https://www.ebi.ac.uk/interpro/entry/IPR006201
Set type: protein domain
Association: protein-protein domain associations by sequence similarity to domain signatures
Measurement: association by computational motif search

Genes (47):
CHRFAM7A CHRNA1 CHRNA10 CHRNA2 CHRNA3 CHRNA4 CHRNA5 CHRNA6 CHRNA7 CHRNA9 CHRNB1 CHRNB2 CHRNB3 CHRNB4 CHRND CHRNE CHRNG GABRA1 GABRA2 GABRA3 GABRA4 GABRA5 GABRA6 GABRB1 GABRB2
GABRB3 GABRD GABRE GABRG1 GABRG2 GABRG3 GABRP GABRQ GABRR1 GABRR2 GABRR3 GLRA1 GLRA2 GLRA3 GLRA4 GLRB HTR3A HTR3B HTR3C HTR3D HTR3E ZACN
